# Rnf2 (ring finger protein 2) (part 3 of 4)

Organism: Mus musculus
Source: TFLink, small- and large-scale evidence

Targets, continued:
Rad9b Efhc2 Srp14 Tm2d1 Rnf20 Atp12a Mfsd12 Mtmr1 Gdf5 Snrpa1 Prdx1 Snrnp200 Cd200 Ercc6 Ppil6 Kifc1 Irf7 Gskip Rarres2 Smg8 Gsdme Zhx1 Ppp3cc Zfp473 H2ac6
Psmf1 Faah Tmem267 Crabp1 Zmat1 Ifnlr1 Nps Gemin2 Tsen34 Dgat2 Gpr35 Acap3 Nup42 Asah1 Acan Gpr160 Fst Tspan4 Bbs10 Akr1c12 Gpr20 Tmem101 Slc9a6 Usf1 Fam89b
Apoa5 Get3 Pnpo Psmg2 Mobp Gpm6b Ptpra Hspb7 Gabrb1 Mrm3 Myo15a Traj18 Gata1 Rsl1d1 Gucy1a2 Saa2 Rsl24d1 Esd Lysmd2 Zfp61 Spata31d1a Rsph14 Odf2 Atxn2l Krtcap2
Amfr Gm49948 H2ab1 Pgm2l1 Lyn Knstrn Alkbh3 Bcas2 Nlgn1 Dnajc13 Gm17324 Tubg2 Lef1 Nkx2-9 Pde11a Zfp764l1 Syt7 Mall Ubqln2 Vhl Elovl3 Tap1 Lrrc74b D16Ertd472e Ubl4a
Psmd13 Or13a18 Gfi1b Gm42791 Prpsap2 Tcte2 Mcph1 Slc2a2 Hyal1 Cptp Jun Pisd Ntf3 Rfx4 Hdgfl2 Cpd Serf1 Inka1 Mzf1 Gpc1 Tmem150c Serpinb9g C5ar2 Syngr1 Zmym2
Usp35 Cyth2 Supv3l1 Gtf2h1 Cd209c Dlk1 Prdm5 Plbd1 Smim29 Irs2 Vta1 Tet1 Wdr38 Vldlr Fxyd1 Atp2b4 Tdpoz4 Tnrc18 Pik3r3 Exoc3l4 Gm11983 Peg12 Kcnh7 Ptchd1 Tbx18
Tnfrsf12a Rsad1 Adamts5 Pak3 Supt6 Tigd5 Cdc14b Adarb2 Dennd11 Nfat5 Rfx5 Noct Phospho2 Nr6a1 Gata3un Hrob Lsm3 Gm3411 Actr3b Dis3l 9430097D07Rik Zfp9 Gm6034 Mbd5 Chtop
Mmp23 Ifitm3 Clec2i Rpl23 Taf5l Bri3 Fen1 Lrp11 Chst14 Podn Cks1brt Ano10 Zup1 Fzd8 Popdc3 Zfr2 Impdh2 Adm Sema6b Mppe1 Dync1h1 Ncoa4 Sf3a2 Kifc5b Mpp1
Zfp647 Poc1b Kazald1 Dab2 Zcchc18 Itgam Tagap Rlf Cfap161 Nap1l2 Atp6v1g1 Ints12 Dync1li1 Pyurf Meiob Nrde2 Tasl2 Yes1 Fam185a Gm43517 Mustn1 Adcy8 Dctn4 Pls3 Eif4ebp1
Efcab12 Ccnf Noc3l Ttc39b Ifna7 Plekhh2 Etf1 Phb2 Galnt7 Nox1 Slc35f6 Proca1 Gm43738 Tfap2b Nol7 Pcdh8 Npbwr1 Pfkfb4 Exoc6b Gm28230 Or6y1 H2-T27 Gpank1 Pcdhb11 Mmp2
Mapk13 Ears2 Plekha6 Apobec1 Fkbp11 Zfp661 Rsph9 Rlim Ntn3 Wnt9b Cdc42ep4 Nf1 Slc22a5 Cacul1 Yif1a Krt81 1700028K03Rik Grid2ip Taok2 Prss38 B4galnt3 Rhoq Cfap299 Gm29609 Nedd1
Keap1 Aicda Ppcs Pkig Lgi2 Coa4 Phf11 Thop1 Cenpl Proc Ddx10 Impact B2m Myo1d Mgst3 Scmh1 Adgrf2 Fosl1 Myo1f Nup160 Clhc1 Mrc2 Fam222b Capns1 C730034F03Rik
Catsper2 Zfp763 Zfp1006 Lrrc49 Zfp110 Tff2 Echs1 Gm20489 Vtn Six6 Esm1 Gm5141 Kifap3 Vwa2 Meioc Tmem266 Zfp516 Kcna4 Tec Gdi2 Ginm1 Oga Tmem192 Zbtb7b Ebf4
Gm42421 Tmod1 Leprot Glp2r Ipo7 Prlhr Epn2 Yap1 Sap30l Peg3 Cldn4 Hsd11b2 Hspd1 U2af2 Cldn1 Dnajc6 Adad1 Ndufaf8 Epb41l3 M1ap Appl2 Dusp10 Psat1 Dock9 Gramd2a
Tmem177 Dcaf11 Gm20518 Arhgef5 Ccdc85b Axl Tmem198 Or51a39 Adam8 Fam98a Stra8 Il1rap Xlr4c Iqsec3 Tktl1 Tmem161b Rgs2 Nr0b2 Csf3r Igkv4-51 Taar9 Lin52 Kpna4 Gamt Ahi1
Trappc2b Wdr43 Tmem11 Efcab9 Tut1 Fam169b Fbxo43 Recql4 Il5 Ccr10 Lrrc63 Dhx35 U90926 Homer3 Pax1 Esco1 Ell3 H2ab2 Trav15-1-dv6-1 Csnk1a1 Slc10a4 Arfip1 Dnajc19 Neurl1b Gpr180
Hcn4 Tesmin Trpc4ap Fcer1g Mael Ncaph Otof Cldn20 Foxn2 Zfp319 Lats2 Nphp4 Tmem243 Krt26 Znhit6 Lims2 Rmi2 Esr1 Zfp282 Ccdc127 Yjefn3 Prickle3 Vash1 Cdin1 Btbd6
Rpl36a Grem2 Fam243 Zfp146 Lasp1 Inppl1 Gm42669 Ptgir Upk3b Oprk1 Gstt4 Crybg2 Upk3a Krt8 Zfp740 Cript Rtp2 Sympk Bcat1 Fndc5 Clns1a Cpsf4 Lcp1 Sf3a3 Morn2
Junb Haus7 H2-Q10 Traj26 Brpf1 Hic2 Bcl2l2 Pbk Hk2 Spag8 Mfsd8 Abca8a Kdm4c Slc22a7 Tmprss7 Fkbp2 Guf1 Cspg5 Btc BC035044 Flot1 Slc66a2 Stat5b Arid5a A430033K04Rik
Eif3i Aldh6a1 Mthfd1l Zfp687 Arl1 Usp34 Arhgef1 Gng10 Insrr Chd1l Ca2 Rps24 Ipo4 Frrs1 Map4 Pcdha11 Pkdcc Ube2l3 Yipf2 Dcp1a Ryr2 Cdca7l Klhl8 Slc12a6 Gm3336
Als2cl Bmp1 Fiz1 Mettl3 St13 Ksr2 Ifna4 Cryaa Uap1l1 Bmf Vasn Dennd2c Tcam1 Psma4 Btnl2 Prdm14 Gsx2 Evc2 Mcpt8 Dram2 Secisbp2 Atosb Tmem59l Adra2b Fam204a
Odf4 Gm14403 Tmem45b Il17re Cdkn1a Galr3 Gmpr2 Gkap1 Cds2 Slitrk1 Bcas1 Fbxl3 Tmc5 Tubb2a Tigit Cpeb2 Zfp804a Dpep1 Pilrb1 Gm17067 Ier5 D630039A03Rik Rpusd1 Zfp365 Ctif
Noxo1 Zic4 Mrps21 Mettl4 Kif12 Tcstv6a Muc13 Pggt1b Vps33a Abat Smim3 Rpl18 Nt5dc1 Epsti1 Il6st Tex48 Nrsn2 Zfyve19 Arpc5l Taf15 Slc26a4 Dlk2 H2-T10 Gm815 Ric8b
Pecam1 Eef1b2 Pfdn6 Spns3 Wdr70 Acrbp Rab29 Pxmp2 Ankrd27 Tigd4 Pthlh Rasl12 U2surp Mus81 Prrg1 Vash2 Ubxn10 Mex3b Tpst2 Mynn Ctsz Cbx1 Zfp800 Slc68a1 Tmem128
Pigl Josd2 Zfp524 Cd53 Gstm2 Ddx39a Parvg Ing4 Saraf Smagp Lamtor2 Stim1 Dkc1 Ccr5 Zim1 Dagla Pacc1 Taar8c Tecta Chst7 Exoc4 C130073F10Rik 3110070M22Rik Lamb1 Golga2
Prph Hdhd3 Jrk Stk17b Spink2 Mccc2 Rock1 Mrpl11 Gm14322 Rnf40 Nherf2 Ift70a2 Csrp3 Ushbp1 Cpeb3 Stam Lrfn2 Rpl38 Emc2 Vegfb Tmem108 Ranbp6 Sinhcaf Mitd1 Epdr1
Leng9 Gm2897 Pak1 Or51ac3 Tnxb Gm10032 Gas2l2 Frg2f1 Fbxo30 Zdhhc19 Gm10800 Bend6 Gm4131 Gpr88 Tap2 Ehbp1l1 Gprin1 Hnrnpll Gabrg1 Fam78a Pepf Cd209a Spdl1 Tmx3 Wfikkn1
Nfyb Patj Dpagt1 Cd300lg Bend5 C1rb Tial1 Nmnat2 Tm9sf2 Utp25 Coa5 Agap1 Arl2bp Egf Tnfaip2 Nufip1 Acd Rtl8b Fam120a Asgr1 Ccp110 Yif1b Nup35 Ubl3 Ascc1
Zbtb12 Cyp4f18 Mgat5 Slc17a8 Insm1 Cuedc1 Hey2 Odad3 Efhb Zkscan17 Nadsyn1 Npr3 Zcchc8 Ttpa Phf20 Ets2 Or2y1f Kpna6 Cdc7 N4bp1 Nat8 Or1ad8 Tbl3 Rhbg Ctu2
Rbbp4 Zfp989 9230112D13Rik Cbl Nxf1 Rab3a Sorcs1 Lrp4 Plaur Rab25 Bmper Gm266 Arhgap22 Trappc4 Lias Tcp11l2 Grin3a Tnfsf13b Cep95 Evl Lmtk3 Trip4 Lce1h Trpv5 Atp6v0d1
Shc1 Rpl28 Saxo5 C1qtnf3 Tax1bp3 Acat1 Rdh19 Islr2 Gm2956 Fance Tubgcp2 Cops8 Dpp6 Oas3 Prlr Nts Pgp Fetub Zfp866 Egln1 Nkx3-2 Neurod6 Nt5c2 Erp29 Guca2b
H2ac22 Bcs1l Spaar Uvssa Epor Rab1b Pde4c Ndrg1 Fam174c Rmdn1 Ccnb1 Ccdc146 Zfp871 Ppfibp1 Itgb1bp2 Zfp300 Agmo Amtn Efcc1 Crkl Prmt2 Cdh1 Cisd3 Fut10 Dusp9
Josd1 Slamf6 Hnrnph1 Cela3b Samd15 Rnf215 Syne2 Cyp2j9 Aplnr Crk Henmt1 Cntn5 Zfp641 Spin2c Inpp5a Mylk4 Ckmt2 Rarb Ccdc170 Tmem247 Obscn Hsdl2 Aldh1a3 Fzd3 Dmrt1
Baiap2l2 Pagr1a Ggh Zfp521 Cd8b1 Kcnc2 Mafg Padi2 Tet3 Tnfaip8l2 Pitx2 Adam19 Rrad Slc6a1 Rep15 Wdr26 Tex11 Mmp17 Abcg3 Vil1 Cerk Drd1 U2af1l4 Setd1a Rab11b
Lrrc24 Zp3r Dsg2 Fbln1 Dppa5a Prss12 Epg5 Spmap2 Cd101 Fads1 Phf19 Rln1 Klk1b3 Cpz Col27a1 Prr7 Pou5f2 Ebpl Igkc Tmem38b Erich3 Fcho1 Gcc2 Cst3 Bccip
Taf1b Rad21 Rasl11a Drg1 Trim2 Zbtb42 Fkbp15 Pdzd4 Foxp4 Mtrf1l Fam217a Chrna3 Zdhhc7 Zfpm2 Mcm6 Akr1e1 Itgb3bp Lnx1 Mast1 Oasl1 Myh8 Terb1 Trav6n-6 Slc8a3 Cygb
Zbed4 Rab5if Als2 Cwc22 Ccdc121rt2 Rpp25 Or6z7 Zbtb5 Cdk5rap3 Ncapg Phf10 Kif2c Zfp952 Nisch Tssk6 Zfp568 Caskin2 Cemip2 Ca7 Mtcl2 Map3k7 Mpo Gm28778 Zeb2 Apoh
Sc5d Api5 Speer4c2 Slc25a23 Tfap2c Nscme3l Prdm15 Kcnk2 Grm8 Nrsn1 Ear14 Fbxo34 Crebl2 Or55b3 Hemk1 Scd2 Rhebl1 Pes1 Foxr1 Gm21738 Mtnd6 Cers1 Parp12 Flt3 Gm43302
Setd3 Mrgpra3 Cd81 Tlr9 Svil Add1 Tipin Spopl Stat5a Cdo1 Mphosph6 Agbl3 Hsf1 Slc16a9 Espnl Lhfpl5 Ovol1 Psmc3ip L3mbtl2 Usp13 Tnfsf11 Lrrn2 Rb1cc1 Ikbke Sgo2
Zfp938 Cfap61 Slc75a1 Col8a2 Kcnip1 Zfp639 Slk Ryk Tacc3 Alpl Trpv1 Nod1 Slc9b2 Zfp780b Or4p20 P2rx4 Urgcp Cds1 Idi1 Msh4 Glrx Cept1 Tmem171 Slc17a6 Nectin3
Lpxn Chrna10 Rab2b Zpbp Rtel1 Sbk1 Zfp689 Rhobtb2 Hapln4 Amigo1 Mtx3 G2e3 Mrtfb Tmem107 Ptch1 Acer2 Etfa Cyp2a5 Syt12 Apoc4 Stt3b Prep Gbp4 Trex2 Arnt
Mycbpap Gdpd2 Pth2r Pnma8b Mia3 Hnrnpul1 Sult2a4 Bcl7c Cacng3 Ubiad1 Phox2a Asic1 Saxo2 Lama2 Rnf121 Trappc1 Prkag2 Gzf1 Ypel5 Hmgcr Zfp748 Ly96 Or10ad1c Hbp1 Spdef
F11 Copg1 Fam43a Cxcr3 Mta1 Irf2bp1 Ifnl2 Acaca Ak4 Dgcr6 Gramd4 Majin Lnx2 Sh3gl3 Gtsf1 Itpr2 Ovol2 Igdcc4 Pitx3 Ppl C1galt1c1 App Trav3-3 Prima1 Pip5k1c
Whamm Zfp26 Dnajc10 Bysl Astn2 Pdlim2 Usp28 Xylt2 Cfap20dc Gp5 Nmt1 Cyb5r1 Rab5c Csrnp3 Sar1b Tnp1 Plekhb1 Pfkp Gm10782 Ubc Fgf7 Eif2b3 Pgk1 Rfc4 Gabre
Fgfr1 Dnajc5 Kcne1 Trpm6 Tspan2 Clk4 Arvcf Cep192 Rassf4 Insl3 Igkv9-124 Sort1 Or4c111 Tceal5 Podxl Asb10 Pxdc1 Hoxa11 Vps33b Rbm19 Polr3g Gxylt2 Vac14 Gm7694 Xpnpep1
Ifih1 Bbs12 Eef1e1 Tubgcp5 Mtco2 Ppp2r5d Prrt4 Afg1l Marchf5 Crybb1 Capn3 Abhd16a Mtap Cpsf1 B3gnt8 Tspan6 Ttc16 Mlh1 Txnl4a Twf2 Stk4 Fgf3 Vps52 Wnt5a Mrps10
Cep290 Trappc11 Col6a6 U2af1 Rnf25 Nkx2-3 Fezf2 Ccdc148 Csn1s2b Dtymk Lix1 Nkd1 Grin2b Hdac7 Rufy2 Topbp1 Etv3 Rcc1l Chchd1 Hemk2 Cldn10 Col5a3 Disp2 Sgsm2 Ccdc184
Crem Urb2 Jph3 Etfbkmt Coq5 Wnt10a Lama4 Gspt1 Gm20422 Atpsckmt Clmn Tbc1d2 Zfp597 Marcksl1 Stx3 Pdia5 Mgst2 Pir Slc39a8 Eme1 Crtam Lrrc20 Nudcd3 Rinl Cep68
Hinfp Cox6c Gckr Gm20683 Mef2c Gcnt1 Pigf Bap1 Sh3bgr Mbnl3 Dtx1 Nhlrc2 Nadk2 Immp1l Pigz Hdac11 Nrf1 Osr2 Cog6 Elac1 Mib2 Nccrp1 Cfap58 Agps Sumo2
Srxn1 Agpat2 Igkv12-44 Hapln3 Pgm5 H1f5 Hexim2 Nup205 Cxcl10 Chrna4 Mpst Gpalpp1 Atp6v0d2 Dhcr7 Cenpv Fchsd1 Il2ra Ppp1r3b 4930444P10Rik Hoxd12 Lgr5 Pou3f3 Myh7b Bmp7 Tescl
Plekhj1 Plekha1 Lemd3 Usp37 Psmd5 Plekhm3 Ighv6-6 Galk1 Syce2 Cimap1d Caskin1 Fam81a Anapc5 Rpl8 Rgmb Ddx27 Bicdl1 Zranb2 Tmem87a Fzd7 Nacc1 Usp33 Wars1 Alg2 Acvr1
Kctd12b Gcgr Pomk Zfp51 Ncam2 Dennd1b Dazl Tmem123 Nipsnap2 Coch Mroh3 Adgre1 Cep131 Ubac2 Ptbp2 Eif4a1 Zyg11b Mapt Pold1 Naprt Olig1 Gata5 Nanos1 Lrrc42 Gm44503
Ezr Stra6 Gab2 Plxnd1 Asb8 Szrd1 Rflna Pcbd2 Ppp2r1a Gm57858 Cyp39a1 Trafd1 Htr1b Smc2 Atf6 Ahcyl1 Adora1 Ceacam20 Fastkd1 Traf2 Myo10 Slx4ip Trank1 Prex2 Tmsb4x
Fam20b Rgs14 Naa38 Adcy5 Nfs1 Apoa2 Rgma Morf4l2 Polr2k Ccdc13 Sgms1 Naa30 Dtx2 Man2b2 Agbl5 Lgals2 Col26a1 Rere Loxl3 Ing3 Klhdc7b Tubb3 Efnb2 AY761185 Tmprss9
Entpd5 Trpm3 Kctd2 Gatd3a Rbx1 Scaf4 Bcl6 Gng13 Gipr R3hdml Tbc1d9b Gzmb Cnot11 Thbd Uckl1 Myl10 Arl13b Barhl1 Rspo4 Gid4 Popdc2 Phlpp2 Pag1 Lrrc8a Dlat
Itgav Kcnj6 Gsr Tbc1d7 Irf9 Senp3 Dock11 Or5v1 Cd27 Chrne Slc25a44 Gucd1 Parp6 Cdk2ap2 Bard1 Arhgdia Kcnmb2 Tsc22d4 Kirrel1 Coq6 Rgs7 Lrtm2 Abca5 Gpr119 Dcbld2
Ap2a1 Brme1 Rnf187 Pradc1 Polg2 Trbv16 Zcwpw1 Syne3 Ncln Dnajb11 Pdhb Traj11 Vwa3b Kbtbd12 Zbtb40 Ccl2 Tesc Mat2b Fhad1 Tvp23b Myo1g Ppt1 Lonrf1 Tcerg1l Mcoln2
Dtnbp1 Rpgr Inpp4b Sf3a1 Ctnnb1 Zfp653 Ebf3 Arhgef26 Gpatch1 Per1 Ctsd Ankrd13b Aagab Nrxn3 Ssr4 2210418O10Rik Emc6 Gm15517 Slc4a1ap Gpr139 Zfp408 Slc25a2 Gemin7 Rad51ap2 Stkld1
Kif9 Casd1 Foxp1 Cadm3 4930442H23Rik H2bc1 Kcna7 Oosp1 Zfp82 Snx11 Gm10775 Myl4 Spryd3 Lbhd2 Tbx19 Tango6 Ppp4r4 Vrk1 Il2rb Arhgap20 Dock5 Rmc1 Ormdl1 Dennd4a Mon1a
Nsdhl Mdga1 Pars2 Scml4 Polr3e Drc11 Gm5105 Sdcbp Calm2 Ica1 Rmp64 Mycn Mcoln3 Vps9d1 Arl6ip5 Cuzd1 Ca5b Hook1 Gpr22 9130008F23Rik Rnf115 Dock8 Socs4 Lrif1 Gm20532
Trim41 Tasor2 Nap1l3 Fhip2a Zfp213 Cyp4f13 Gykl1 Csf2rb2 Lrrfip2 Phyhipl Tfpi2 Bckdk R3hcc1 Pcolce2 Elfn1 Arap3 S100a5 Alg12 Mrpl27 Luc7l Ankrd63 Acaa1a Ccdc166 Trappc13 Zfp819
Mettl27 C1qtnf2 Atl3 Igkv9-123 Apc Gnai2 Unc13c Rrp36 Aldh3b3 Cfap52 Urm1 Gm10563 Pced1a Xpo6 Ing1 Phxr2 Atxn1 Klf9 Ldhb Sppl3 Tmem50b Mov10 Muc5b Cbx6 Raet1e
Prr35 Gdpgp1 Zranb3 Mvk Camta1 Ctss Or6aa1 Gba1 Pawr Chka Kif21a N4bp3 Odad2 Usp11 Srpx Fga Slc5a6 Serpina6 Megf6 Osbp Hspa2 Rhd Gm3252 Cabin1 Apod
Ighv1-11 Dgkk Ap5z1 Pcdhga4 Dcun1d3 Renbp Lrrc51 Stag2 Sfrp1 Zfp619 Cyld Slfn9 Top3a Ptpa Cstf2t Ankle1 Lce3e Rpl21 Btf3 Tfpi Cfap46 Gbp9 Manba Igkv20-101-2 Fry
Zkscan4 Ghdc Eif3e Mtpap Ccn2 Crhr2 Flrt3 Pkia Nabp2 Hmbs Otos Nr5a1 Zscan2 Epx Abcc10 Trmt1 Usp1 Zfp383 Ccdc9b Cpa2 Rxfp1 Sgk3 Copg2 Rbp7 Zfp114
Efcab10 Kif3a Timm10b Ceacam2 Rps12 Ap3b1 Mab21l2 1700020N01Rik 2810021J22Rik Slitrk3 Pde12 Dalrd3 Loxhd1 Chdh F930015N05Rik Sh3bp4 Myf5 Eif2ak4 Uqcc5 Ccnl1 Vps51 Dusp12 H1f10 Tmem231 Gbgt1
Rnf144a Zpbp2 Blnk 1500011B03Rik Ss18l2 Iglj4 Gcat Tm9sf1 Gapt Ankrd53 Tspan15 Etfrf1 Hephl1 Sdhaf2 Katnbl1 St6galnac4 E2f3 Isl1 Id2 Caprin2 Larp1 Zfp219 Asf1b Mtmr14 Pex10
Klrb1a Gys1 Slco4a1 Sox6 Cntnap5b Ntpcr Glb1 Syk Pabpn1 Tpd52l2 Col3a1 Lrrc75b Clcn4 Or2ag17 Cnep1r1 St3gal2 Tafa1 Plxnb1 H2-DMb1 Hspbp1 Efr3b Rbm38 Gpr3 Zfp750 Cenatac
Pigu Hoxa10 Setd1b Syn3 Rnasek Slc12a5 Edf1 Slc26a11 Sun1 H1f8 9930111J21Rik2 Pole4 Bola1 Ripk1 Zfp229 Bfar Slc25a5 Snx15 Itgb7 D2hgdh Rhbdl3 Kcnq5 Nlgn2 Plekhd1 Mre11a
Snx20 Drosha Nmu Hoxc13 Ctsf Dcxr Sun3 Coq3 Efcab5 Katnal1 Fam24a Yars2 Ptgr1 Prkag1 A930009A15Rik Phf8 Rpl10l Fancm Pimreg Zfp512b Cyyr1 Plcxd2 Gli3 Hps4 1700013G24Rik
Styk1 Tnfsf8 Tex22 Hsd3b6 Klhdc2 Map3k4 Gtf3c4 Lpar6 Pyroxd2 Insig1 Gdf7 Chit1 Ubr3 Dkk1 Cpeb4 Abracl Tssk3 Pla2r1 Xkr8 Shprh Mrpl12 Cdx4 Plaat1 Tmc4 Tle6
Adam2 Zfp423 Hexa Prepl Abcb1b Cep112 Mrps27 Ulk3 Gnb2 Rrp1b Gtf2ird2 Spic Adrb3 Gpr34 Lgals8 Trim25 Atp4a Ms4a15 Foxg1 Xrra1 Rpl13 Gria2 Drc4 Inpp5d Ppp2r3a
Ccdc14 Ppan Cpeb1 Xkr5 Vkorc1 Adamts6 Kat14 Tmsb15l Map2k1 Fuom Six5 Vpreb1a Gm27029 Ptrhd1 Onecut1 Zmynd12 Psmb4 Dnajb7 Fam76a Rbm26 Nudt9 Neu3 Jph4 Ccdc71 Pnkp
Mgme1 Ufl1 Abhd16b Slc4a10 Ndufb9 Adamts12 Nek11 Stk32b Nat8f2 Nemp1 Zfp106 Gm5111 Cracd Kcnh2 Zfp827 Tktl2 Trpc6 Trmt11 Ap5b1 Nckap1 Yju2b Tmem19 Gm19426 Ewsr1 Scarb1
Carmil1 Cox7b Blmh Gtf3c6 Runx3 Trmt10c Uros Slirp Garin3 Mrpl50 Bub3 Myl6 Mfap5 Ltc4s Acer3 Slc16a13 Adcy10 Snx32 Ddc Pla2g1b Fhip1b Clcn2 Mrpl54 Chchd6 Usp3
Ctnnbip1 Lrrc28 Nphs2 Nod2 Mtnd1 Rbm6 P2rx6 Gp9 Harbi1 Gm3625 Hspa12a Pold2 Slc22a4 Hes3 Trak1 1700001O22Rik Tsacc Tm9sf3 Smarce1 Usp15 Pus3 Prkce Oip5 Sfxn4 Cypt3
Gm16253 Pdlim7 Rab15 Rras Abl1 Klhl30 Snx17 Fadd Gucy2e Nnt Ctsb Or1o4 Cib1 Tigd3 Scamp3 Sgpl1 Rpl34 Ankrd33 Or2at4 Rab33a Kiz Cfap97d2 Rspry1 Gm17402 Rab3c
Ppp4c Tcp11l1 Sdr39u1 Nek8 Rita1 E2f7 Asl Gpatch11 Adcy2 Poglut3 Ggt6 Slc10a4-ps Npffr2 Dgkq Fam43b Samd8 Lyzl4 Exoc2 Gstm3 Lima1 Ssna1 Brca1 Col22a1 Aqp5 Nol12
Apba3 Omt2a Timp2 Etv2 Zfp369 Naca Maob Lat Psmb8 Znrf4 Foxs1 Tcf25 Eif5b Ifna5 Ntng1 Eeig2 Ptprd Scn2a Taldo1 Aplp2 Dennd2d Ikzf3 Dag1 Or13c7d Atp23
Tyw5 Nin Usp2 Nppc Cpq Lypd2 Cplx2 Adss2 Syce1 Dnaaf11 Itga9 Padi4 Zfp959 Ssbp1 Kcng2 Chek1 Sbno1 Arxes1 Ms4a8a Vps26c Prr15l Sik3 Myo18a Chpf2 Camsap3
Klhdc8b Med6 Cfap298 Ppp2r2c Lrrc71 Sack1d Col2a1 Tfdp1 Mettl28 Klhl7 Sec24a Rrp7a Rfx6 Plpp6 Gcnt2 Rbm15 Cdca7 Kcnh8 Mettl25 Muc2 Stpg2 Polr1b Amn Naip2 Ugt1a8
Lrrc10 Pex3 Krr1 Oas1g Mycbp Ubqln1 Smcr8 Pnp Ptgis Lmo4 Polr2e Utp14b Rhpn2 Pias1 E230025N22Rik Mroh4 Cpne1 Lmf1 Hmgn2 Atp5f1c Srsf4 Atp5mk Rps6ka6 Acap2 Dbx1
Zkscan1 Kif24 Mxra7 Adamts18 Myb Grip2 Prelid3a Frg1 Wasf2 Chst9 Top2a Gng12 H2-Q4 Zfp280b Jam3 Hvcn1 Trav6-4 Cd209b Chst11 Prdm13 Mfn1 Gm14305 Afg3l1 Dmac1 Rars1
Idh3g Kdm4b Sarm1 Fyco1 Twnk Tlcd4 Kbtbd2 Hoxa4 Dock3 Gm3667 Nkx2-6 Slc35f1 Tmem185b Txlna Thoc7 Igsf5 Mis12 Taf1 Rasgef1b Miga1 Aanat Trim26 Trav5-1 Evi5l Dhx32
Sde2 Syngr2 Rabepk Pik3r4 Kcnq4 Mbd2 Lin28b Hnrnpab Bach1 Shroom1 Tlr5 Trhde Myh9 Zfp772 Hes6 Shisa2 Cfap251 Nans Irag2 Med12l Snrpa Tagap1 Dok5 Dmc1 Nqo1
Adgrb2 Dhcr24 Lratd1 Atp5me Ncbp2as2 Itpkb Kcnab3 Crisp3 Heatr4 Cfap97d1 Col16a1 Mpp4 Ltbp1 Npr1 Necab2 Dctn6 Natd1 Il18bp Kcmf1 Pot1a Amt 3425401B19Rik Zfp382 Lypd3 Sufu
Gucy2g Coq9 Cul2 St3gal5 Alkbh6 Tnfrsf23 Xrcc4 Mex3d Uggt1 Zfp395 Pusl1 Akip1 Aff4 Gm5475 Cops9 Cdc42bpa Or2d36 Fhit Gm10160 Cavin4 B930094E09Rik Rnf26rt Ccdc24 Zfp944 Erg28
Tnpo1 Sgk1 Hc Cxadr Hyal2 Dyrk2 Bpi Lct Slc35h1 Gli1 Btbd3 Rnf38 Tars1 Tmcc2 Znfx1 Cdr2 Cdh23 Ybx3 Ky Zfp14 Tmem167b Edn3 Ksr1 Greb1 Dnaaf1
Grip1 Cacybp Rab40b Zc3hav1l Adamts20 Cux1 Aplf Irak3 Ofd1 Snhg11 Gid8 Vps25 Ripply3 Slit2 Ttc3 Fam47e Ccne1 Cnga2 E2f2 Igsf9b Aprt Msi1 Wasf1 Pglyrp2 Septin6
Tnip3 Zcchc10 Il13ra1 Gm20403 En2 Tmem154 Spindoc Pno1 Lurap1 Aco2 Ifitm10 Pan2 Thoc6 Jup Nol4 Appl1 Fam120b Dync2h1 Ccr9 Pim2 Tent5c Ptger2 Nup188 Higd1c Cchcr1
Cyp2d10 Rap2c Mrpl39 Slc2a1 Bbip1 Spink10 Ifna11 Pdp1 Hmx1 Tmem255a Tigd2 Pbxip1 Tbc1d14 Dtl Rbfa Sox12 Cyp46a1 Fgf2 Atp5mg Cdca8 Dusp22 Aard Pierce2 Plin1 Tgfa
Baalc Ttll11 Fam234b Mrpl41 Shank3 Thra Zdhhc6 Pcdhgc5 Stoml2 Tmem132b Atxn7 Pdhx Tlr8 Retreg1 Atg13 Il1rl2 Cd300lf Rslcan18 Angptl2 Trappc10 Nat10 Amotl1 Stil Slc35g1 Shisa7
Banp Popdc1 Wdr76 Rrm2b Uspl1 Klhl10 Scg3 Krt27 Smurf1 Arid1a Ccna2 Palld Gm13090 Myorg Tns2 Vmn1r21 Rab5b Ndufb7 Ctsh Zc3h12d Col7a1 Slc3a2 Dnal4 Tmem67 Adgrb1
Hip1r Fcgbp Scfd2 P4ha2 Usp42 Stim2 Chmp1b2 Zfp976 Trp53inp2 Cybrd1 Rnaseh2a Tob1 Pkm Ppa2 Slc25a26 S100a8 Rpl27a Egln2 Esp38 Nanos3 Egr2 Cars1 Abcb4 Trpm7 Grk4
Pcdhgc3 Dvl3 Txlnb Rad1 Ca12 Man1c1 Pcdhga2 Sergef Scn8a Ppif Zdhhc16 Pecr Klf15 Rc3h1 Gm13278 Adgra1 Zbtb41 CK137956 Syt8 Ap4e1 Prpf8 Chrm2 Ccny Odf2l Fbxl18
Rhbdf1 Rdh11 Acox2 Dhtkd1 Dnajc1 Ccdc62 Cabyr Elapor1 Fxyd5 Tmem259 Rab8b Trbv1 Cdc23 Fam180a Bzw1 Gpr146 Arhgap15 Galntl5 Ccdc190 Rbm45 Nrg1 Cul5 Rex1bd Kif19a Figla
Frem2 Foxd2 Ssh3 Smim10l1 Spidr Gab3 Tmc8 Spata2 Cdc25c Zfp773 Cobl Nynrin Lysmd4 Atm Cdc73 Tra2b Galnt16 Nme1 Pcnt Chd1 Pla2g5 Polb Gm29094 Smad4 Eif3f
Vps16 Fam220a Lypd4 Hepacam2 Grin2a Avp Mrps12 Anp32e Sqor Mdp1 Krt222 Atp7a Zfp948 Calu Sra1 Fam178b Pbld1 Aqp2 Zfp292 Actr1b Gask1a Pan3 Pom121l2 Lbp Tnfaip6
Ptpn22 Zfp984 Sugt1 Prdx4 Slc12a7 Chad Nbeal2 Adamtsl4 Gan Edaradd Ccdc185 Adgrb3 Gm10959 Med9 Itch Atxn10 Hnrnpr Ado Cluh Pdyn Cited4 Ncald Lrrc37 Prrc2b Asic5
A930002H24Rik Ap2s1 Sephs2 Caml Gm10912 Dcaf17 Cttnbp2 Serpina3f Rtkn Tead3 Prxl2b Ctrc Bst2 Gm28539 Smap2 Slc12a8 Polr2f Abca12 Or5h18 Cd276 Jmy Rps4x Gramd2b Trpm5 Lrrc45
Evc Muc4 Pou3f2 Gas7 Dzip3 Ifit1bl1 Col20a1 Snrpn Srsf3 Btbd9 Ranbp10 Ccdc120 Aida Camkk2 Arnt2 Asf1a Nlrx1 Phkb Sf3b3 Arrdc4 E2f5 Hspb8 Srpk2 Fam13c Smim35
Slc2a3 Spo11 Hspa14 Ankmy2 Morn4 Siah1b Arhgap26 Slc49a3 Mrap2 Qki Nxnl1 Abl2 Mlph Alk Mtfmt Sez6l Ciao1 Lpar3 Cdk14 Timcc Ppp2r3d Gal3st4 Plaat5 Krt15 Gypc
Ube2q2 Zbed6 Hpca Tex13c2 Kdm8 Pet117 Ppef2 Smim13 Eci3 Lingo1 Nusap1 Hprt1 Lbr Optn Cxcl12 Stard4 Zfp972 Cmss1 Tmem184c Klf16 Ythdf3 Kcnj10 Msantd1 Kcna3 Fbln7
Polr1a Dynll2 Anapc1 Cacng4 Rab23 Nek9 Rps26 Nek7 Atp5mc2 Atxn7l3 Ltv1 Klhl11 Frk Fbxl8 Smim7 Snrpb Taok1 Ccl4 1700113H08Rik Arhgap24 Zfyve21 Ruvbl2 Oxsr1 Vwce Ipp
Tmem229b Lsm8 Preb Fmo6 Vamp8 A730049H05Rik Nudt18 Sugct Lpgat1 Pithd1 Sardh Rnf138 Chn2 Usp25 Mc5r Ppargc1a Cav2 Pnkd Map3k10 Tiprl Bag2 Iqck Zfp248 Ppil4 Orc3
Cd200r3 Serbp1 Paip2 Pm20d1 Arhgef39 Tespa1 Ntrk1 Utf1 Rpn1 Gclm Acot8 Gna11 Mob3c B4galt4 Dpm2 Plppr2 Gm17482 Pik3ca Lhfpl6 Gpr176 Zgrf1 Lrrk1 Pabpc4 Tent5a Ppat
Casp8 L1td1 Ap1g2 Rnf32 Cyp4f40 Lmbrd2 Npas2 Gpsm1 Slc35a3 Gpx3 Serpine1 Cdkl5 Ckap5 Phox2b Airim Il1b Asb3 Fabp5 Rimbp3 Mtnd4l Katnal2 Cimip5 Slc37a3 Fth1 Grik5
Tnfaip1 Nudcd1 Laptm4a Pdgfa Cables1 Trim8 Kidins220 Lims1 Plxdc1 Plk2 Trim66 Gm21974 Hycc1 Smim24 Slamf8 Alx1 Itgae Lrrc31 Kcnd3 Ramp1 Nfix Aldoart2 Pdgfc Or4d2 Utp4
Prkar2a Pdss1 Hpd Leng8 Aldoa Alppl2 Tent5d Serpinf2 Katna1 Casp9 Sec61g Zp1 Usp19 Washc5 Ube2w Nek6 Bud13 Ptpn1 Ptcd3 Lrch4 Ech1 Bloc1s3 Cyp2j12 Akain1 Ndufb8
Gpx1 S100a13 Vill Rab9 Id3 Golt1a Pigyl Gm11168 Cip2a Irs4 Mef2a Gm10961 Slc1a7 F8 Acbd4 Gm20547 Akap17b Mdm4 Map3k14 Rps2 Ppm1h Zfas1 Upp1 Dna2 Tsga10
Rars2 Ccdc136 Gstm7 Trnp1 Thap12 Gfus Nppb Slitrk2 Tmem208 Fgd6 Med26 Vangl2 Amer1 Crlf1 Armc6 Tmem53 Deptor Slc22a1 Gyg1 Sf3b1 Fgf13 Aldh1l1 Trp53rkb Sat2 Chd9
Ccdc8 Bhlhe23 Batf3 Pcsk4 Mrps30 Trbj2-5 Phlda2 Ovgp1 Nudt2 Abi3 Foxi3 Birc6 Traf6 Pdap1 Ccdc17 Asgr2 Prdx2 Rcl1 Gcn1 Taf3 Ap5m1 Gsto1 Lag3 Rpl5 C1ql3
Stk26 Psma3 Drc1 Arrdc5 Eri1 Slc35b4 Acin1 1700069L16Rik Nudc Htr1f Rnh1 Stx12 Mical2 Dlgap3 Atp6v0e Gsc Fam168b Kcnq3 Csf2rb Asb15 Rrp12 Gucy1a1 Cpsf7 Snd1 Med15
Ascl2 Cenpm Gm21976 Nprl2 Pgam5 Nrxn1 C1d Hpf1 Cyfip2 Det1 Gbx1 Anks6 Lrrc61 Rab4a Dhx30 Kbtbd13 Icosl Dip2c Mvp Psma5 Nkx1-1 Caap1 Atad3a Nalf1 Grp
Gimd1 Sst Aox4 Gls2 Glrx2 Dusp16 Bco2 Meox1 Rprd2 Washc1 Ccnt1 H2-M10.1 Dclre1c Cyc1 Rreb1 Mtcp1 Tubgcp3 Bin1 Tnfrsf22 Carmil3 Zfyve1 Dohh Opa3 Bcl6b Ppp6r3
Copz2 Maskbp3 Fktn Rem1 Igkv13-84 Calhm4 Rev3l Cmtm6 Snx3 Mcrs1 Mei4 Stk3 Fnbp1l Cnrip1 Zscan29 Tradd Ankrd13c Pspc1 Bora Bcas3 Sgcg Nhlrc3 Banf1 Cgnl1 Mtf2
Optc Actr8 1700056E22Rik Zfp202 Pcgf1 Alg5 Stx4a Mul1 Lrcol1 Catsperz Irak2 Ctsc Srm Robo4 Jdp2 Agk Eif4e Prkag3 Mylpf Trh 1700102P08Rik Tctn3 Lrrc78 Tmco4 Srms
Brsk1 Neurl1a H2-Q1 Pigr Krt72 Cldn11 Pde3b Fstl5 Zbtb8b Kcnt2 Terf2ip Ankib1 Slc3a1 Nfatc4 Satb1 Braf Pard6a Nek3 Mrto4 Sae1 Atg2b Skic3 Agpat4 Iqgap3 Marchf10
E130116L18Rik Diaph2 Xlr3c Tnfrsf10b Fahd1 Ergic2 Asprv1 Psmg1 1110004F10Rik Parp9 Nxt1 Cxcl2 Lrfn3 Pigc Necab3 Wsb1 Irf2 Wnt2b Flad1 Nfx1 Cytl1 Gsn Metap1 Ermap Secisbp2l
Trit1 Stard5 Slco1a5 Alg1 Rundc1 Cxcl9 Pdcl2 Zfp157 Ranbp17 Lonp2 Thg1l Prickle1 Gpr173 Actl6b Ogfod3 Ddhd2 Vps35l Pcdhb22 Ubac1 Mtmr9 Calb1 Rnd3 Gpr63 Rer1 Tex101
Map4k1 Mcub Fgf14 Zfp608 Scyl2 Rpl10a Pdcd6 Mettl22 Vax1 Psmd9 Hmmr Srek1ip1 Rufy4 Mpz Gcfc2 Pabpc2 Tbc1d10b Mrps34 Camk1 Abi2 BC106179 Zbtb1 Prdm2 S100a3 Nalf2
Foxred2 Rab21 Drc2 Defa24 Akap7 Lypd1 Pogk Mcts1 Bdp1 Zbp1 Plxna1 Lair1 Supt3 Arpc4 Ubxn11 Cldn3 Kcng4 Lrrc14 Bbx Map1a 4930455H04Rik Cibar2 Dnaaf2 Ly86 Tdrd5
Gpr101 Chd4 Ap4b1 Pa2g4 Cox7a1 Kcnd2 Nid2 Daxx Nrl Chadl Fam168a Cep135 Mex3c Ttc33 Pgap1 Cyth1 Hoga1 Igfbp1 4921504E06Rik Mob3a Sptbn2 Zcrb1 Lat2 Slc25a15 Dlgap4
Ift25 Dhrs9 Ppdpf Vav2 Hpse2 Fam241a Mllt10 Cabp1 Scn7a Foxn1 Nbea Serf2 Kirrel3 Prr23a2 6430548M08Rik Phldb2 Slc39a5 Edem1 Cnga3 Tacr3 Eif4a3l1 Prpf6 Pcdhgb5 Kcnj11 Ccng1
Map3k11 Zdhhc20 Zmat2 Lekr1 Mgat4a Jchain Cenpe Adamts7 Adam26a Cldn7 Tmem200b Cytip Tle5 Atp5mf Gmpr Mb21d2 Efl1 Cfap206 A2m Hapln2 2310057M21Rik Ak6 Mrm1 Gga1 Aatk
Gm27021 Or2k2 Guca2a Eddm13 Rgcc Sertad3 Prps1 Adam32 Nxpe5 Nup133 Rps23rg1 Iqcf3 Sla Cox7c Rabif Zfp943 Mok Gnpda1 Btaf1 Rorb Pard3b Shisal2b Ankfy1 Kcnj1 Usp48
Cxxc5 Pcm1 Phf14 Tiparp Necap1 Btbd1 Scn1b Eprs1 Camsap2 Tgds Fbxl17 Aldoc Chrnb2 Vrk3 Nit2 Sox18 H2ac8 Kcnk4 Limk1 Gtf3c1 Ccin Lcp2 Ddx60 Nupr1 Raph1
Ripor3 B3gnt2 F2 Xrn2 Amot Slc67a1 Ccdc157 Ywhag Ugt1a2 Sybu Sclt1 Rab1a Wdr5 Hdgfl1 Psapl1 Elmo2 Tia1 Eif2ak1 Slc13a1 Eno2 Eif3j1 Slc30a9 Klk1b11 Tmem70 Fbl
Map3k5 Igf1 Adat2 Tnfaip8l3 Mbnl1 Papln Zfp426 Col23a1 Ssrp1 Osbpl1a Arhgef25 Fdps Pdcl3 Usp9x Mcu Mpig6b Rbm15b Galnt13 Ccdc71l Ptprg Stab1 Nsa2 Rmnd1 Plin2 Oit3
LTO1 Serpinf1 Tent5b Runx1t1 Gpr183 Napb Tsen2 Ciao2a Cog1 Pdzd2 Sepsecs Cst7 Lysmd3 Ly6g6g Pebp1 Nagpa Cd109 Zhx3 Slc38a12 Tsku Pdcd11 Itpa Nwd1 Idh3a Rchy1
Slx9 Maip1 Riok3 Hspa13 Slc34a3 Ntn4 Slc4a4 Ace Parp16 Lrsam1 Ces1e Ppp1r16b Tmco6 Gcnt4 Jarid2 Irf5 Magel2 Tnfrsf13b Kdm4a Mtss2 Shb Lix1l Ppme1 Or5m10b Plat
Nr2e1 Trir Dtd1 Gm11992 Gm12258 Meaf6 Pla2g12a Ppid Trim27 Pou4f2 Pycard Cryl1 Sbno2 Exoc3l2 Fbxo38 Mtres1 Pop1 Rabac1 Esx1 Bmal1 Ddx19a Pank3 Thtpa Ddx56 Slc2a7
Xtbd1 Herc3 Niban3 Gm10392 Or2z9 Zbtb45 Zfp933 Suco Smc1b Blcap Serpinb9b Tas2r140 Trim7 Akap8l Insl5 Mat2a Zfp346 Grhl1 Zw10 Pak6 B3galt5 H2-Q6 Pkd1l3 Aff1 Mink1
Xpnpep3 Dynlt3 Cox5b-ps Avpr1a Canx Supt7l Cdkn2c Ifngr1 Vsx2 Zdhhc23 Zfp953 Oas2 Ppp1r14a Glrp1 Mtarc2 Wdr59 Mapkapk2 Cela1 Mgst1 Susd3 Ano6 Mlycd Fam117a Ctc1 Tln1
Prrt1b Ercc4 Fgf9 Rasgef1a Nagk Zdhhc3 Mpzl2 Med7 Tmeff1 Brca2 Pmm1 Eif5a Epha5 Ptpro Gm37388 4930507D05Rik Or10am5 Gm17662 Iqcm Eif2ak3 Elmod3 Cdh13 Uvrag Tmem38a Klk8
Slc32a1 Pigx Pdia3 Trbv23 Cdkl3 Golga5 Cdcp2 Mthfd2l Boll Fign Scgb1b2 Atg4b Smim10l2a Emilin2 Mrps7 Pnpt1 Tnfrsf1b Traj35 Dxo Ripk4 Grhl3 Tspear Plscr1 Cyb5d2 Zfp287
Slc6a19 Srpk3 Fndc7 Trappc2 Rpl36-ps4 Nopchap1 Serpini1 Pdcd10 Ccnl2 Syvn1 Myo1a Abhd14a Grtp1 Rce1 Glod4 Ltk Pax5 Ces1d Clvs2 Med12 Wdr53 Iqce Gm4791 Zbtb14 Pdxk
Ocln Myrip Prkab2 Aldh1a1 Tapbp Acot7 Rbm12b2 Rab38 Psmb1 Lhfpl2 Cep120 Gltpd2 Nat8l Fam167b Atp6ap2 Trim9 Gtpbp6 Stard10 Nags Btrc Bak1 Skil Foxk1 Gm19684 Zfp322a
Cebpzos Gja5 Ccn3 Slc6a4 Mogat1 Kcnj2 Mrpl14 Polr3h Magee2 Zbtb6 Zfp790 Cebpb Pabpc6 Mknk2 Ifi204 Dnai1 Cth Spock2 Prpf4 Zic5 Iftap Trmt2a Thyn1 Mafk Cand2
Nectin1 Prr5 Zfp472 Ddx49 Mavs Rcn2 Spmip2 Nxpe3 Tiam2 Prmt8 Zfp367 Gtf2f1 Igkv1-117 Crybg1 Cd86 Tmem200c Tmem203 Cand1 Ndufa13 Rras2 Mrps25 Serpine2 Kcnj5 Ninj1 Ctnna2
Ryr3 Snx19 Lrfn4 Polr1c Grina Prlh Isy1 Cry2 Usp16 Sh3bp5l Tnip2 Acmsd Nme4 Gm10428 Tmem143 Plekha2 Grpel1 Nfyc Spats2l Ggcx Pik3cd Ptprz1 Mllt3 Bpifb1 Hsd17b7
Zc3h7b Tmt1a AW146154 Gimap8 Fbxo31 Angptl7 Anapc13 Fstl3 Nqo2 Dpp3 Nrdc Slc26a6 Trpv6 Rhoa Sart3 Carmil2 Serpinh1 Nat9 Or10aa1 Tbce Fkbp4 Septin4 Slc22a12 Mpdu1 Raly
Ttc21b Sfswap Hoxb2 Sptan1 Prkaca Cd59b Gpr158 Cdc34 Efcab7 S1pr5 Ctla2b Catsper1 Cnpy2 Speer4f2 Or12j3 Scnn1g Spaca6 Apoo Abhd3 Mettl15 Cenpo Zfp326 Srgap1 Tmie Crlf3
Cd93 Cdk17 Yme1l1 Tmed3 Srcap Pamr1 Zfp1005 Unc5c Ptchd1as Sack1e Ark2n P2ry6 Slc25a43 Klhdc9 Edar Ccdc181 Fam219b Zfp523 Csf1 Mnd1 Chic2 Krtap10-25 Adgrg1 Pik3r2 Ackr2
Trpc5 Hic1 Iqgap1 Agfg1 Dok1 Pnma8a 4930564D02Rik Eif3h Ttc1 Pcdha3 Galns Adgrg5 Chchd7 Rpgrip1 Ankrd48 Nckipsd Rab33b Rsbn1 Rps11 Emp1 Mmp9 Phactr4 Nelfa Ndn Mxd3
Vsx1 Esp8 Cdnf Espl1 Vmn2r15 Taf7l2 Tff1 Serinc1 Tmem220 Fra10ac1 Cacng2 Clpsl2 Scamp1 Commd2 Slc22a20 Kdm5d Aak1 Tamm41 Klhl40 Slc28a1 Ankmy1 Bmal2 Pfkfb2 Dio3 Ntsr2
Ercc3 Ccn1 Gad1 Ophn1 5730596B20Rik Abcf3 Rgs9 Babam1 Vegfa Slco2b1 Gm9758 Ddx42 Mfap1a Trdmt1 Ccdc174 Plvap Gm4952 Entrep3 Txndc12 Bahcc1 Plagl1 Il22ra1 Tekt2 Zfp449 Gm26938
Slc5a9 Spg11 Srd5a1 Or2v2 Prickle4 Rnf146 Slc35d2 Samsn1 Ambn Ppm1b Dchs1 Map4k2 Rab40c Rnft2 Irx3 Jakmip1 Spata4 Ppp2r2a Dnah8 Mocs1 Ehd4 Vstm2l Tspan1 Clasp2 Mtnr1b
Klk4 Pcdh9 Khdc3 Chd3 Alpk1 Rcor2 Snx13 Ap5s1 Scly Entpd6 Spats1 Wnk2 Edc3 Arih1 Abcd4 Ly6f Stac2 Slc5a4a Rrp8 Txndc5 Gpc5 Mydgf Arhgap17 Ndor1 Tcf23
Ddx11 Paqr7 Pdgfb Lamb3 Sulf1 A930004D18Rik Zbtb46 Dgkb Gm5464 Hsd17b13 Cacna1b Iffo2 Tdh Gna13 Krit1 Tha1 Atp9a Fam50a Kif5b Psmd6 Tmed6 Pou4f1 Inhca Lancl1 Dffa
F10 Ttll5 Rps15 Elk4 Espn Calhm2 Calml4 Mief1 Igkv10-95 Ddit3 Smad5 Zfp74 Atf7ip Aimp2 Malsu1 Zfp207 Creld2 Msl1 Arf2 Gng8 Kcnj3 Ankrd40 S100pbp Camkv Ifrd2
Xkr4 Fgf10 Krcc1 Tceal7 H2bc3 Ms4a10 Dcakd Rtn4r Gpr75 Mroh7 Hgfac Fam13b Ift74 Pef1 1700020L13Rik Nipbl Hnrnpk Omd Zfp583 Dnajc7 Fam237b Ripk2 Chn1 Nab2 1700109H08Rik
Lgi3 Fndc1 Cdc14a Tek Catsperg2 Gpbp1l1 Zfp268 Esrp2 Numb Ubfd1 Ntrk3 Bbof1 Fancd2os Dmap1 Zfp758 Syt9 Ccdc88c Strip1 Emc10 Edil3 Timm17a Tor3a Mrm2 H2bc22 Ankrd1
Ighv1-12 Acad8 Radx Ube2j1 Gabbr2 Zfp120 Orm1 Nup50l Hlcs Spry4 Stk25 Kbtbd7 Ccdc112 Txnip Timd2 Nav1 Pard6b Gpatch4 Ss18 Hars1 Rhbdl2 Iars2 Rap1gap Gfra4 Cdiptos
Ppm1l BC016579 Vim Ypel2 Lhx4 Zfp696 Septin14 Il15 Pknox1 Tnrc6c Clip3 Map2k7 Bop1 Becn1 Wdtc1 Fam53b Abca14 Col4a4 4930503L19Rik Kif14 Lrrc66 Iqank1 Uncx Timm8a1 Prdm6
Bhlhe40 Eapp Zbtb22 Rasgef1c Mctp2 Sarnp Oprd1 Gm826 Cdx1 Zfp148 Shpk Slc43a2 Plk3 Tmem35a Ranbp1 Pi4k2a Smco4 Mcrip1 Zzz3 Cdk10 Or11a4 Dusp13 Sdf4 Gnptg Lrp5
Tacc1 Klhl21 Pou5f1 Klf10 Nicol1 Dnajb3 Kifbp Adgrl4 Rpgrip1l Ppp1r14d Elac2 Drc7 Rab3gap2 Kdm6b Slc16a2 Rbfox2 Thsd7a Ift70b Lmod3 Pelp1 Rgs5 Adam1b Atrnl1 Gnl2 Bptf
Mettl6 Iglon5 Cstad Arhgap39 Sphk1 Sh2d1b1 Paip2b Myo1e Rbm12 Slc25a4 Rbl2 Cfap77 Kifc2 Slc45a1 Epha10 Unc79 Hivep3 Usp10 Pcsk5 Gm10308 Traj12 Nosip 2610008E11Rik Selenbp1 Yaf2
Cldn5 Fgf15 Gm21985 Htr1a Ctcf Dleu7 Ca14 Cox4i1 Sec61bl Cd48 Shq1 Arhgap12 Tax1bp1 Rnf139 Ddit4 Myl12b Hoxb7 Prss35 Cpne3 Ptgfr Flrt2 Tst Adck1 Rnaset2b Gli2
Ndnf Crbn Grb14 Rbmx2 Rpf1 Coxfa4l3 Vcam1 Ubash3b Fbxo4 Prpf38b Btnl9 Ssh2 Arhgef15 Erich1 Spag4 Golph3l Pcp4l1 Scn4b Nup54 Adam3 Atp7b Rnase12 Cfl1 Otud1 Itga3
Rpl7l1 Col6a2 Nmi Letm1 Iglj1 Etfb Pms2 Rpl14 Tacstd2 Gnb3 Slc72a1 Stap1 P3h3 Scml2 Atg16l2 Fabp7 Wnt16 Pacs1 Rxrb Msl3l2 Hjurp Cdkn3 Slc46a2 Slc38a10 Acat2
Zfp462 Eya4 Ak2 Mmgt1 Ahnak Usp5 Smg1 Dnah17 4930558K02Rik Gprc5c Cryab Mtfr2 Lrrc2 Pfkm Trpm1 Gmds Tnrc6b Abcc4 Mfsd6l Rmi1 Sh3tc2 Vps39 Zfp668 Bpifa6 Slc12a9
Jagn1 Afp Rilp Rnf7l H2-D1 Cited2 Sf3b6 Hccs Cops7a Grn Rph3al Slc2a5 Aamp Cacna1c Myl6b Tmem178b Dnmt1 Cd7 Or51m1 Homer2 Arhgef12 Tox4 Copb1 Acly Ubp1
Epn3 Pdk1 Drc8 Mmp28 Eef2 Kcnk5 Mri1 Timm23 Cfap97 Fmo5 Gscdt Zgpat D1Pas1 Or7c70 Map7d2 Abhd14b Coro6 Slc6a6 Zyx Yeats4 Zfp422 Jak3 Zfp605 Hadha Ppfia3
Tsc2 Lgals1 Socs5 Tspan8 Cyhr1 Erlec1 Glp1r Casp8ap2 Hlf Gtf2f2 Aim2 Timm13 Tmprss3 Adam23 Cisd2 Scnn1b Plec Atp5f1b Nop56 Tmem135 Iba57 Arl3 Elp2 Bpifb4 Neurl4
Grik4 Trav8n-2 Sla2 Ube3a Pik3c2b Serpina3g Tshz3 Eeig1 Eng Cd59a Or8b12c Myof Mlip Ganc Grk3 Zfp275 Nuak1 Myl3 Lyrm1 Mitf Ide Taz Pdzk1 Lrig1 Mindy2
